marginal blastomere
Danio rerio, FishEnrichr library Phenotype GeneRIF

Set type: genes linked to the term through PubMed papers that mention both

Genes (14):
- ctnnb1 (catenin beta 1)
- eomesa (eomesodermin homolog a)
- frzb (frizzled related protein)
- fyna (FYN proto-oncogene, Src family tyrosine kinase a)
- gpx4a (glutathione peroxidase 4a)
- gpx4b (glutathione peroxidase 4b)
- gsc (goosecoid)
- lnx2b (ligand of numb-protein X 2b)
- magoh (mago homolog, exon junction complex subunit)
- med12 (mediator complex subunit 12)
- net1 (neuroepithelial cell transforming 1)
- sfrp1a (secreted frizzled-related protein 1a)
- siah2l (seven in absentia homolog 2 (Drosophila)-like)
- wnt8a (wingless-type MMTV integration site family, member 8a)
